Disease: retinitis pigmentosa with or without situs inversus
Species: Rattus norvegicus
Database: Alliance of Genome Resources disease annotations
Description: A retinitis pigmentosa that has material basis in mutation in the ARL2BP gene on chromosome 16q13.
Identifier: DOID:0110419
Synonyms: ARL2BP-RELATED CONDITION; retinitis pigmentosa 82; retinitis pigmentosa 82 with or without situs inversus; RP82
Parent terms: is a autosomal recessive disease; is a retinitis pigmentosa
Evidence codes: IEA electronic annotation

Associated genes (1):
- Arl2bp (ARF like GTPase 2 binding protein): implicated via orthology, IEA based on ARL2BP (Hsa), Arl2bp (Mmu)
